Organism: Homo sapiens
Source: Enrichr library ARCHS4 IDG Coexp
Set type: genes whose expression correlates most with the named gene across public RNA-seq samples
Resource: http://amp.pharm.mssm.edu/archs4

Genes (299):
INTU, TUFT1, PKP2, PALM2AKAP2, ATXN3, ERP27, PROM1, NIPAL3, GRHL2, REXO1L1P, GGT2P, KRT19P1, DSG2, MDK, MRS2, ANXA8L1, SH2D4A, KLF8, DIPK2A, BNC2, FRAS1, STON2, TPH2, ARHGAP28, CDS1,
LUM, SLC38A1, HNRNPDLP2, STS, CCDC169, FBXO15, WTIP, FDPSP5, PPFIBP1, CTD-2311M21.2, HPGD, MTRFR, TCF7L2, SLC27A6, GJA5, VRTN, C13orf42, CDH1, SLC31A1, DCUN1D1, FDFT1, PPP1CB, WWC2, TEAD2, RP11-111K18.1,
CAPS2, RP11-10L12.2, PHLDB2, TCF7L1, AGO2, OR2A9P, TEAD3, SLC44A3-AS1, MUC3A, THRB, EIF5A2P1, GUCA1A, LYPD6, SLC25A17, ZNF826P, ARID3B, SPTLC3, RP11-18B3.3, TRIM71, SHC4, RPL39L, KLK14, SCNN1A, RPA4, SCGB3A2,
RAB25, SINHCAF, CYP2S1, FBN3, SLC7A3, B4GALT4, FBXL21P, CDV3, B4GALNT2, ANXA3, CYP46A1, TEX9, ARHGAP8, SEPTIN10, CARMIL1, MPZL1, MAGEB3, HSD3B1, CTD-2323K18.2, SLC12A2, S100A11, ERVW-1, PARD6B, COL6A6, RHOXF1P1,
RIMS2, CECR7, APOL4, FAM228B, TRIM55, MIA, UBE2Q2, MYLK3, SPAG16, PODXL, RBPMS2, KBTBD11-OT1, PLSCR5, TENT5B, CD24, CCDC125, PCSK5, ROPN1, RASAL2, GLB1, KLK8, MYO5B, MTAP, ACOT11, CFAP69,
RP11-240B13.2, EPHA1, ZNF519, SEMA5A, MGP, FAM47E, FREM2, ESRP1, FSHR, HAND1, F11R, SALL4, MYORG, FAM241A, SLC35F2, BZW2, ZC3H11D, ANKS1A, SOX7, CRYGN, CAPN6, LIX1, WEE1, TPTEP1, TOM1L1,
GADL1, ACAT2, HTR1B, CDH3, UBE4B, EZR, GGT3P, TMEM74, ABHD12B, ELF3, WFDC2, ABCA4, ASTN2, PLD2, AP1M2, EMP2, ANKRD34B, SHISA9, NECTIN4, POU5F1, MPC2, BLOC1S5-TXNDC5, AC009299.4, CLN8, MTCO1P1,
CD9, CTSV, PLEKHG4B, UTS2B, GCNT2, RASEF, XAGE2, CGNL1, CLDN6, ADAMTS20, MAP1LC3C, LYPD6B, KIAA1217, RP11-574M7.1, CTNND1, CLN5, RP3-405J10.2, CCDC122, KB-1562D12.2, PRSS8, MTND5P19, TRIM6-TRIM34, HHLA1, ZSCAN10, MTUS2,
DSC2, CYB5R2, CECR2, FZD6, MPZL2, COG6, EFNA5, PHC1P1, STK33, ERVV-1, MUC4, RDH10, SESN3, KANK4, LRP2, LRRN1, CXADR, SLC39A10, LIN28A, PATJ, SLC5A6, KIAA1328, CGN, EPPIN, HTR1E,
TPM1, SH3BGRL2, EPB41L4A, ANKRD20A19P, AKR1B15, RBM47, MANBA, SNX2, RBPMS, EFNA1, TJP2, TJP1, RP11-3K24.2, ADAM32, CCDC169-SOHLH2, RP11-329J18.4, GAS2L1P2, ZNF670-ZNF695, PTCHD1, LARGE2, RP11-536C10.3, AC079753.4, PHC1, TSPYL1, TMEM182,
TDRD5, AK4, C1GALT1, SDC1, RP1, AC066692.3, YWHAZ, DSG3, TDRP, IGF2BP3, DPPA4, TPD52L1, NADSYN1, ZFP42, MFGE8, ANKRD26P4, RP11-544M22.13, PMM2, PSKH2, SERINC5, LEPROT, DSTN, IGSF9, NT5C1B, RP11-21M7.2,
TBC1D1, FSIP2, KCTD14, LIMA1, MYH10, SMAD2, VGLL1, PRTG, NAV2, KRT8P39, RP11-10L12.1, SDCBP, P2RY6, TMEM212, IGF2BP1, PAPPA2, PRDM14, PTPN14, TFAP2C, SACK1B, SLC15A1, AL023806.1, LRRK1, FRK

Set: GABRP IDG ionchannel ARCHS4 coexpression
